# PMC5023837 F2

Organism: Homo sapiens
Source: Enrichr library PFOCR Pathways 2023
Set type: genes read from a pathway figure of a published paper
Resource: https://pfocr.wikipathways.org/

Genes (11):
AKAP9 MIA3 TEKT4 TRAF7 NKX6-2 CP MAPT PRKAB2 MMP3 NEFM HSPB7

Study: PMC5023837
